Spermophilus major: curated Gene Ontology annotations
Source: UniProt-GOA
Evidence codes: ISS sequence or structural similarity

mitochondrial inner membrane (cellular component, GO:0005743)
- MT-CYB (Cytochrome b): located in, ISS
